# Lef1 (lymphoid enhancer binding factor 1)

Organism: Mus musculus
Source: UniBind robust binding sites
Method: ChIP-seq peaks with a well-placed motif match, within 1000 bases of a transcription start site; from most of the collection's experiments

Genes with a site, most supported first (1453):
Arhgef4 Mgat4a Elk4 B230208H11Rik Uqcc6 1810014B01Rik Phf12 Nr1d1 Axin2 Rptor Sypl1 Sugct Gm48356 Tnfrsf19 ENSMUSG00000116190 Socs1 Lrrc58 Csnk1a1 Ctif Slc25a28 BC037704 Cuedc2 Ambra1 H2bc21 H2ac20
ENSMUSG00000104579 Gtf2b Fam185a Ccdc146 Hnrnpd Coq2 ENSMUSG00000096243 Zfp12 Tpra1 Ninj2 Grcc10 Rnu7 Sphk2 Rpl18 Polr3e Sgf29 2510046G10Rik Sephs2 Gm44729 Ap1m1 Kbtbd3 Aasdhppt Smarca4 Gm48710 Sc5d
Vps11 Snx1 Hemk1 Zfp445 Taf1 Pcmtd1 Terf1 Lmbrd1 Ptp4a1 Ptpn18 ENSMUSG00000100280 Smim39 Zap70 Lipt1 Mrpl30 Mitd1 Wdr75 Nabp1 Stradb Trak2 Ctla4 Ino80d Ino80dos Klf7 Creb1
Xrcc5 Zfp142 Bcs1l ENSMUSG00000099472 Cnppd1 Retreg2 Nucleolin ENSMUSG00000073627 Hjurp Ube2f Mab21l4 Pask Ppp1r7 Kdsr Clasp1 Ptpn4 Ccnt2 2900009J06Rik Rab3gap1 Zranb3 R3hdm1 Ubxn4 Ctse Snrpe Zbed6
Zc3h11a Rabif Gm28556 Rgs2 Tpr Odr4 Gm46246 Glul Teddm2 Mir8114 Gm29282 Ier5 Lhx4 Fam20b ENSMUSG00000049881 Rasal2 Cacybp 4933417C20Rik Cenpl Dars2 Gorab Kifap3 Slc19a2 Gm26685 Cd247
Pou2f1 Gm26665 Nuf2 Tomm40l Usf1 Fh1 Gm37858 Cox20 ENSMUSG00000086350 Nvl Cnih4 Disp1 Iars2 Gm37785 Ppp2r5a Slc30a1 1700034H15Rik A130010J15Rik Rmnd1 Dcph1 Mtrf1l Tab2 Gm37299 ENSMUSG00000091367 Abracl
Ccdc28a ENSMUSG00000096977 Ifngr1 ENSMUSG00000037535 Rps12 Gm23130 Med23 Hint3 Rwdd1 Gm48045 Tspyl4 Fyn Rpf2 Gtf3c6 ENSMUSG00000065870 Snord3a Amd1 Zbtb24 Gm48670 Gm48671 Gm47392 Asf1a Mcm9 LOC100504180 Duxf3
Gcc2 Ppa1 Hk1 Hk1os Vps26a Gm26789 Gm46234 Krtap12-21 Agpat3 Gm47992 2610008E11Rik Ptbp1 E130317F20Rik Midn Cirbp Rexo1 Mknk2 Mob3a Izumo4 Oaz1 Tmprss9 Eef2 Cactin Zfp873 ENSMUSG00000111478
ENSMUSG00000112326 Bpifc Actr6 Bltp3b Cdk17 Gm33377 ENSMUSG00000117008 Gm48505 Krr1 Tbc1d15 Cnot2 Gm31593 ENSMUSG00000112402 Irak3 Cdk4 B4galnt1 Mbd6 ENSMUSG00000092593 Mars1 Cnpy2 Cs Coq10a ENSMUSG00000087111 Sfi1 Sf3a1
Ccdc157 Ewsr1 Rhbdd3 Znrf3 Dbnl Nudcd3 A730071L15Rik Gm11998 Fbxo48 Eldr Ppp3r1 Commd1 Commd1b Xpo1 Rel Sptbn1 Chac2 Fgf18 Npm1 Mat2b Gabrb2 Rnf145 Itk Garin3 Med7
Irgm1 Zfp62 Skp1 Tcf7 Aff4 Pdlim4 Fnip1 Lyrm7 Gm2a Slc36a3os Guk1 Arf1 Cops3 Dhrs7b Usp22 Grap Prpsap2 Rpl26 Ctc1 Per1 Cntrob Trappc1 Fxr2 Gm12309 Slc16a13
Txndc17 4933427D14Rik Gm57849 Atp2a3 Shpk Cluh ENSMUSG00000106179 Blmh Myo18a Suz12 Slfn5 Slfn1 Slfn3 Ap2b1 Dhrs11 4930502E09Rik Ints2 Med13 Ska2 Prr11 Trim37 Gm11491 Rad51c Tex14 ENSMUSG00000098641
ENSMUSG00000104896 Supt4a Nog Mmd Utp18 Mbtd1 Kat7 Gm11520 Slc35b1 Gm29477 Gm9796 Phospho1 Atp5mc1 Prr15l Sp6 Mllt6 Pip4k2b Mir8102 Snora21 Rpl23 B230217C12Rik Arl5c Lrrc3c Ccr7 Stat3
Hrob Tmub2 Atxn7l3 Nmt1 Kansl1 Smurf2 ENSMUSG00000099125 Nol11 Cep112 Gna13 Gm11696 ENSMUSG00000085651 Grb2 Ubald2 Jmjd6 Mettl23 Septin9 Tha1 Usp36 Endov A930037H05Rik Chmp6 Cep131 Fasn Ogfod3
Hexd Narf Adcy3 Odc1 Ywhaq Gm4419 Hbp1 Polr1f Tspan13 Pnpla8 Gm47096 Dtd2 Eapp ENSMUSG00000096349 Ppp2r3c Prorp Ralgapa1 ENSMUSG00000046747 ENSMUSG00000092949 Sec23a Fbxo33 Frmd6 ENSMUSG00000113900 Timm9 2700049A03Rik
Jkamp L3hypdh Pcnx4 4930426I24Rik Zfp36l1 Rbm25 Numb Isca2 Npc2 Ylpm1 Gpatch2l ENSMUSG00000088403 Sptlc2 Tshr Cep128 Gtf2a1 Efcab11 Tdp1 Ifi27l2a Gm47650 Gm2800 Ccnk Setd3 Ppp2r5c Gm19605
ENSMUSG00000113361 Crip2 Ighv1-71 ENSMUSG00000094075 ENSMUSG00000094689 Esyt2 Gm48079 Sp4 Wdr37 Gm48374 Tbce Psma2 Mrpl32 Mplkip Rala ENSMUSG00000113528 H4c11 Vmn1r199 Vmn1r-ps107 Zfp322a H4c8 Gm11335 H3c4 ENSMUSG00000085603 BC005537
Ripk1 Serpinb6a Gm6129 Fam50b Gm9979 Nedd9 Gm26877 Adtrp ENSMUSG00000100071 Mylip Rnf44 Ubqln1 ENSMUSG00000102282 Ercc6l2 Zfp367 Gm47513 Cdc14b 1810034E14Rik ENSMUSG00000110393 Zfp369 Gm28557 Ndufs6 Mrpl36 Cast Cox7c
Tent2 Jmy Poc5 Ankra2 Utp15 Srek1 Trappc13 Trim23 Shld3 Lrrc70 Zswim6 Gm15326 Mtrex Dhx29 Gpx8 Rpl34-ps2 Fhit Cep15 Gm49355 Gm21738 Saysd1 Samd8 Ppif Slmap Arhgef3
Gm49616 Glud1 Shld2 Gm49025 Txndc16 Gpr137c Ndrg2 Zfp219 Gm49086 Mettl3 Oxa1l Cdh24 Gm17606 Acin1 1700123O20Rik Pabpn1 Mtmr6 Spryd7 Rnaseh2b Ints6 Fdft1 Chrna2 ENSMUSG00000114697 Bin3 Reep4
Rb1 Cog3 Sugt1 Gpr183 Card6 Rictor Spef2 Sub1 Zfp622 Ebag9 Rad21 Dscc1 Sntb1 Fbxo32 Gm15943 Tmem65 Tyw2 Top1mt Zc3h3 Eef1d Tigd5 Tonsl Zfp7 Gm49527 1110038F14Rik
Pla2g6 Cbx7 Tob2 Gm49476 Ndufa6 Tspo Siral2 Yaf2 Ano6 ENSMUSG00000097643 Slc38a2 Kmt2d Lmbr1l Gm49449 Tuba1a Gm49450 Tmt1a Gm49499 Krt90 Tarbp2 Atp5mc2 Mir688 ENSMUSG00000005983 Ift38 ENSMUSG00000103481
Tfap4 Rrn3 Prkdc Mcm4 Smpd4 Ess2 Tra2b C730014E05Rik St6gal1 Bcl6 Gm37419 ENSMUSG00000116793 Ubxn7 Umps Gm15829 Hacd2 ENSMUSG00000116840 Pla1a 4932412D23Rik Ccdc191 Qtrt2 Naa50 Atp6v1a Sidt1 Btla
Ift57 Zpld1 Cep97 Pcnp 1700022E09Rik Chmp2b Hspa13 Gm10791 Cct8 B130034C11Rik Bach1 Krtap19-9b Itsn1 Cryzl1 Morc3 ENSMUSG00000116927 Pigp Ttc3 Gm15340 Arid1b Tmem242 ENSMUSG00000023809 T2 Airn ENSMUSG00000085705
Tbp Psmb1 Flywch1 Gm16275 E4f1 Lmf1 Pigq Luc7l Dusp1 Itpr3 Lemd2 Smim29 ENSMUSG00000116884 Kctd20 ENSMUSG00000117080 Gm26885 Glo1 ENSMUSG00000089622 Ubash3a Rasal3 Zfp870 Rps18 Vps52 AA388235 Slc39a7
Rxrb Gm20427 ENSMUSG00000092383 Rnf5 ENSMUSG00000073415 Msh5 ENSMUSG00000092219 Flot1 Tubb5 Dhx16 Ppp1r10 Mir1894 ENSMUSG00000118642 Cenpq Mmut Cdc5l B230354K17Rik Spats1 Hsp90ab1 Ppp2r5d Ubr2 Nfya Oard1 Rftn1 Hdgfl2
Safb2 Safb Pja2 Ndufv2 Lpin2 Fam98a Cdc42ep3 Gm17315 Atl2 Lrpprc Ttc7 4833418N02Rik Mettl4 2700099C18Rik Crem Arhgap12 Epc1 Thoc1 Rock1 Rbbp8 Riok3 Npc1 Etf1 Smim33 ENSMUSG00000100320
Pura Rnf14 Dmxl1 Srfbp1 Slc12a2 Rps14 Malt1 Psmg2 Cep76 Tcf4 Ier3ip1 ENSMUSG00000117732 Katnal2 Haus1 Cndp2 Ndufv1 Kdm2a Rbm4 Eif1ad Banf1 Map3k11 Pcnx3 Gm50315 ENSMUSG00000043488 Neat1
ENSMUSG00000098543 ENSMUSG00000098974 ENSMUSG00000098986 Cdca5 Zfpl1 Sac3d1 Snx15 Arl2 Zfta Slc3a2 Nxf1 Tut1 Incenp ENSMUSG00000118100 Fen1 Tmem258 Ddb1 Tkfc 4930524O05Rik Osbp Zfp91 Lpxn Gm44505 Smarca2 Rfx3
Ermp1 Rpl9-ps6 Pten Kif20b Tnks2 Btaf1 Zdhhc16 Exosc1 Zfyve27 Hif1an Slf2 Mrpl43 Twnk Oga Ldb1 Pprc1 Nolc1 Actr1a Taf5 Add3 Shoc2 Bbip1 Dclre1a Nhlrc2 Ccdc186
ENSMUSG00000110210 Fam107b Celf2 Gm37289 Trdmt1 Arl5b Nsun6 Apbb1ip Acbd5 Ajm1 Notch1 Cacfd1 Gtf3c5 Kyat1 Ass1 Nup214 ENSMUSG00000090157 Psmb7 ENSMUSG00000084938 4930555B11Rik Gpd2 ENSMUSG00000054181 Tanc1 Dcaf17 Mettl8
Slc25a12 Atf2 Agps ENSMUSG00000081801 Or4c12b Slc39a13 Madd Harbi1 Atg13 Gm10801 Gm10800 Bdnf Ccdc34 Emc7 Arhgap11a Gm13982 Fsip1 Rpusd2 Ndufaf1 Ubr1 Ppip5k1 Serf2 B2m Zc3h8 AI847159
Ckap2l Gm14023 Atrn ENSMUSG00000085566 Mkks Slx4ip Gm56450 Tasp1 Kif16bos Acss1 E130215H24Rik Psmf1 Slc52a3 Bcl2l1 Tpx2 Pdrg1 Trp53inp2 Ergic3 6430550D23Rik Rbm39 ENSMUSG00000074629 Rbl1 Src Tti1 Rprd1b
Snhg17 Top1 Fitm2 ENSMUSG00000053353 Ywhab Pigt Wfdc11 Zswim1 Gm14237 Bcas1 Gm20490 Zbp1 Ppdpf Tnik Sec62 ENSMUSG00000097786 Ttc14 Mccc1 Mccc1os Anxa5 1810062G17Rik Mir7009 Il21 Gm43822 Gm5148
ENSMUSG00000105258 Elf2 4930577N17Rik Nhlrc3 Proser1 Ufm1 Exosc8 Alg5 Dclk1 Pdcd10 Map9 ENSMUSG00000074513 Gatb ENSMUSG00000085527 Prcc Nes Mef2d 1700113A16Rik Ash1l Dap3 Ilf2 Snapin Psmb4 Rfx5 Pip5k1a
Ciart Aph1a Bola1 ENSMUSG00000093507 Gm43073 Pde4dip Sec22b Gm15999 Man1a2 ENSMUSG00000106227 Cd101 Gm42939 Mab21l3 Bcas2 Ptpn22 Lrig2 ENSMUSG00000105659 ENSMUSG00000105355 Ddx20 Rap1a ENSMUSG00000104835 Lrif1 Rbm15 Atxn7l2 Prpf38b
Sass6 Trmt13 Alg14 Snora24 ENSMUSG00000104960 Rpl34 Gm42997 ENSMUSG00000106095 Lef1 Lef1os1 Gm42449 Tet2 Gm42567 H2az1 ENSMUSG00000105676 Lamtor3 Gm43689 Trmt10a Mttp Gbp3 Ankrd13c Srsf11 Lrrc40 Gm43362 Wls
Clvs1 Plekhf2 Coq3 Fbxl4 Manea Mdn1 ENSMUSG00000081592 C9orf72 ENSMUSG00000084828 Tzmp1 Topors Dnaja1 Mir207 Dcaf12 Tln1 Creb3 Trmo Hemgn Tgfbr1 Smc2 Smc2os Slc44a1 Klf4 Trim32 Focad
Wincr1 Mtap Gm24468 Acot11 Ndc1 Zyg11b ENSMUSG00000083957 Tut4 Osbpl9 Faf1 Mast2 Urod Hectd3 Kdm4a Elovl1 Cited4 Zmpste24 Ppie Sf3a3 Yrdc 1110065P20Rik Thrap3 Gm25323 Smim12 Lck
Mir8119 ENSMUSG00000095119 Ppp1r8 Tent5b Cd52 Rsrp1 Runx3 ENSMUSG00000086884 Srrm1 Nipal3 Kdm1a Micos10 Ubr4 Crocc ENSMUSG00000048406 Gm13062 Zfp984 Gm20707 Cenps Phf13 Klhl21 Rpl22 Faap20 Nadk Cdk11b
Gm16023 Ints11 Cptp Gm25982 Gm37090 9430015G10Rik Dbf4 Slc25a40 Phtf2 Tmem60 Ptpn12 Orc5 6030443J06Rik ENSMUSG00000106269 Abcb8 Atg9b Cdk5 Nub1 1700096K18Rik Slc5a6 Atraid Nrbp1 Gm9970 Rbks Babam2
Gm10463 Pisd Ywhah Uvssa Rgs12 Lrpap1 Ablim2 Afap1 Gm43184 Gm43183 Smim14 Gm43552 ENSMUSG00000107195 Guf1 ENSMUSG00000107291 Txk Slain2 ENSMUSG00000052154 Fip1l1 Exoc1 Ppat Paics Srp72 Hopx Dck
ENSMUSG00000088949 Sdad1 Scarb2 Mrpl1 Enoph1 Hnrnpdl Lin54 ENSMUSG00000088742 Aff1 Klhl8 Gbp9 Gbp8 Gbp4 ENSMUSG00000105826 Mtf2 Crlf2 Gm15446 Zfp932 ENSMUSG00000097863 Gm35315 4930401G09Rik ENSMUSG00000094377 ENSMUSG00000093041 Drc10 Tpcn1
Tmem116 Anapc7 Rnf34 Psph Cct6a Auts2 Gm43481 Eif4h Bud23 Dnajc30 Tbl2 Hip1 Cux1 Mepce Pilrb1 ENSMUSG00000106478 Pilrb2 Gm43495 Cops6 Zfp157 Zfand2a Brat1 Actb Spdye4b Rbak
Tecpr1 Gm43267 Rpl21 Lnx2 Polr1d ENSMUSG00000097321 Vps50 Pon2 Tes Gm15473 ENSMUSG00000098767 Ing3 Ndufa5 Asb15 Gm26021 Klhdc10 Cnot4 Nup205 Stmp1 Trim24 Mkrn1 Gm10244 Ssbp1 Trbv12-1 Ezh2
Pdia4 Zfp775 Gimap7 Gm28053 ENSMUSG00000107574 Gadd45a E230016M11Rik Eif2ak3 Krcc1 Mir8112 Kdm3a Mrpl35 Vamp5 Pole4 Mogs Dguok Nagk Dusp11 4930553P18Rik Ccdc174 Gm44712 Gm20705 Gm44441 Sumf1 Itpr1
Mtmr14 Ogg1 Gm15492 Brk1 Tatdn2 Mkrn2 Tmem40 Hnrnpf Dcp1b Wnk1 Ccdc77 Kdm5a Gm44148 M6pr Slc2a3 Pex5 4930417O13Rik Parp11 Itfg2 Clec2d Cd69 Pyroxd1 St8sia1 Irag2 ENSMUSG00000087277
Gm44428 Fgfr1op2 Ints13 Gm44085 Sinhcaf ENSMUSG00000085355 ENSMUSG00000107985 Zfp524 Fiz1 Gm44973 Zfp444 Zfp78 Rps5 Mzf1 Meis3 Ccdc9 Zc3h4 9330104G04Rik Vasp Ercc1 Kcnn4 Zfp574 Lipe 4732471J01Rik B9d2
Tgfb1 Ccdc97 Hnrnpul1 Coq8b Akt2 Zfp59 Plekhg2 Rasgrp4 Zfp27 Mir7668 Gm26920 Zfp566 Arhgap33 Hspb6 Proser3 Mir9769 Usf2 ENSMUSG00000097750 Lsr Fam187b Zfp788 Pold1 Fuz Gm15545 Prmt1
Nosip Prrg2 Mir150 ENSMUSG00000110279 Gm45713 Flt3l Snrnp70 Spty2d1 Gm32031 Mef2a ENSMUSG00000109021 Gm44686 Akap13 Agbl1 Polg ENSMUSG00000108599 Wdr73 Sec11a Whamm Efl1 Saxo2 Mex3b ENSMUSG00000109383 Il16 Rab30
ENSMUSG00000074024 Rsf1 Aamdc Emsy Arrb1 Slco2b1 Chrdl2 Art2b Lrrc51 Pgap2 Nup98 Taf10 Mrpl17 ENSMUSG00000094199 Ric3 Tmem41b Eif4g2 Zbed5-ps Usp47 Plekha7 Arl6ip1 Vps35l ENSMUSG00000108979 Slc68a2 Cdr2
Mettl9 ENSMUSG00000053358 Ubfd1 Ears2 Tnrc6a Kdm8 Sh2b1 Cdipt Cdiptos Fbrs Fus Itgam ENSMUSG00000108596 Tial1 Gm32816 Lhpp Abraxas2 Edrf1 Lrrc27 Stk32c Gm45328 Rplp2 Tssc4 Cars1 ENSMUSG00000086828
Nadsyn1 Dhcr7 Ctxn1 Gm7461 Gm6410 Upf3a Gm16350 ENSMUSG00000098322 Vdac3 Zfp703 Ubxn8 ENSMUSG00000109869 Leprotl1 Dusp4 Trmt9b Vps37a Cnot7 Pcm1 Frg1 AY512931 Cenpu Casp3 Primpol Irf2 Gm16675
Ddx60 Gm45418 Ints10 Zfp869 Abhd8 Niban3 Slc35e1 ENSMUSG00000097000 Zfp827 Mmaa ENSMUSG00000097174 Noazfp Tecr Adgre5 Gm26887 ENSMUSG00000003812 Neto2 Mir8109 Rbl2 Nlrc5 ENSMUSG00000097194 Dhodh Ist1 St3gal2 Rfwd3
Cmc2 Cenpn Hsdl1 6430548M08Rik Klhdc4 ENSMUSG00000077421 Slc7a5 ENSMUSG00000074052 Piezo1 Aprt Spata2l Sipa1l2 Mir101c Tmem123 Birc2 Sesn3 Mre11a Ankrd49 Or1m1 Zfp317 Zfp560 ENSMUSG00000110910 Rp9 Bbs9 Herpud2
Gm29642 Prdm10 4930517E14Rik Gm27163 ENSMUSG00000099025 Dcps Tmem218 Ccdc15 Siae Spa17 Gm48736 Rnf26 Gm26737 Gm49380 Ube4a Pou2af1 4930550C14Rik Idh3a Ireb2 Hmg20a Peak1 Gm47175 Neil1 Arid3b 4930461G14Rik
Pkm Myo9a Senp8 Gm20275 Kif23 Fem1b Hacd3 Dpp8 Mtfmt Oaz2 Herc1 Usp3 Ice2 Rnf111 Mindy2 Gm10642 Aqp9 Rab27a Rsl24d1 Atosa Elovl5 Dop1a Snhg5 Zbtb38 Cep70
Gm38327 Stag1 Amotl2 Cdv3 Wdr82 Rad54l2 Dcaf1 Wdr6 Gm37284 Smarcc1 Clasp2 Oxsr1 ENSMUSG00000111816 5830454E08Rik Abhd5 ENSMUSG00000093598 Tcaim Ppp2r3d Gpkow Otud5 Was Pja1 Maged2 Fam120c A230072E10Rik
Mbtps2 Gm15232 ENSMUSG00000086695
